Middle cerebral artery infarction
Homo sapiens, miEAA, MNDR precursor

microRNAs (461):
hsa-let-7a-1, hsa-let-7a-2, hsa-let-7a-3, hsa-let-7b, hsa-let-7e, hsa-let-7f-1, hsa-let-7f-2, hsa-let-7g, hsa-let-7i, hsa-mir-1-1, hsa-mir-1-2, hsa-mir-100, hsa-mir-101-1, hsa-mir-101-2, hsa-mir-103a-1, hsa-mir-103a-2, hsa-mir-103b-1, hsa-mir-103b-2, hsa-mir-105-1, hsa-mir-105-2, hsa-mir-106a, hsa-mir-107, hsa-mir-10a, hsa-mir-1179, hsa-mir-1202,
hsa-mir-1227, hsa-mir-1229, hsa-mir-1231, hsa-mir-1233-1, hsa-mir-1233-2, hsa-mir-1234, hsa-mir-124-1, hsa-mir-124-2, hsa-mir-124-3, hsa-mir-1245a, hsa-mir-1245b, hsa-mir-1249, hsa-mir-1256, hsa-mir-1258, hsa-mir-125a, hsa-mir-125b-2, hsa-mir-126, hsa-mir-1260a, hsa-mir-1266, hsa-mir-127, hsa-mir-1271, hsa-mir-1273c, hsa-mir-1275, hsa-mir-128-1, hsa-mir-128-2,
hsa-mir-1285-1, hsa-mir-1285-2, hsa-mir-1286, hsa-mir-129-1, hsa-mir-129-2, hsa-mir-1290, hsa-mir-1293, hsa-mir-1296, hsa-mir-1297, hsa-mir-1299, hsa-mir-1301, hsa-mir-1302-1, hsa-mir-1302-2, hsa-mir-1302-3, hsa-mir-1302-4, hsa-mir-1302-5, hsa-mir-1302-6, hsa-mir-1302-7, hsa-mir-1302-8, hsa-mir-1303, hsa-mir-1305, hsa-mir-130a, hsa-mir-130b, hsa-mir-132, hsa-mir-1322,
hsa-mir-1323, hsa-mir-133a-1, hsa-mir-133a-2, hsa-mir-134, hsa-mir-135a-1, hsa-mir-135a-2, hsa-mir-135b, hsa-mir-136, hsa-mir-137, hsa-mir-138-1, hsa-mir-138-2, hsa-mir-140, hsa-mir-141, hsa-mir-142, hsa-mir-143, hsa-mir-144, hsa-mir-145, hsa-mir-1469, hsa-mir-146a, hsa-mir-146b, hsa-mir-1471, hsa-mir-147a, hsa-mir-147b, hsa-mir-148a, hsa-mir-148b,
hsa-mir-151a, hsa-mir-151b, hsa-mir-152, hsa-mir-153-1, hsa-mir-153-2, hsa-mir-154, hsa-mir-155, hsa-mir-15b, hsa-mir-16-1, hsa-mir-16-2, hsa-mir-181a-1, hsa-mir-181a-2, hsa-mir-181b-1, hsa-mir-181b-2, hsa-mir-181c, hsa-mir-181d, hsa-mir-182, hsa-mir-1827, hsa-mir-183, hsa-mir-184, hsa-mir-185, hsa-mir-186, hsa-mir-187, hsa-mir-188, hsa-mir-1909,
hsa-mir-190a, hsa-mir-190b, hsa-mir-191, hsa-mir-1915, hsa-mir-192, hsa-mir-193a, hsa-mir-194-1, hsa-mir-194-2, hsa-mir-196a-1, hsa-mir-196b, hsa-mir-197, hsa-mir-198, hsa-mir-199a-1, hsa-mir-199a-2, hsa-mir-199b, hsa-mir-19a, hsa-mir-19b-1, hsa-mir-19b-2, hsa-mir-200a, hsa-mir-200b, hsa-mir-200c, hsa-mir-202, hsa-mir-204, hsa-mir-205, hsa-mir-206,
hsa-mir-208a, hsa-mir-208b, hsa-mir-20a, hsa-mir-20b, hsa-mir-210, hsa-mir-211, hsa-mir-2110, hsa-mir-212, hsa-mir-214, hsa-mir-215, hsa-mir-216a, hsa-mir-216b, hsa-mir-217, hsa-mir-218-1, hsa-mir-218-2, hsa-mir-22, hsa-mir-221, hsa-mir-222, hsa-mir-223, hsa-mir-2355, hsa-mir-23a, hsa-mir-24-1, hsa-mir-24-2, hsa-mir-25, hsa-mir-26a-1,
hsa-mir-26a-2, hsa-mir-26b, hsa-mir-27a, hsa-mir-2861, hsa-mir-296, hsa-mir-298, hsa-mir-29a, hsa-mir-29b-1, hsa-mir-29c, hsa-mir-300, hsa-mir-301a, hsa-mir-301b, hsa-mir-302a, hsa-mir-302b, hsa-mir-302c, hsa-mir-302d, hsa-mir-302e, hsa-mir-302f, hsa-mir-30b, hsa-mir-30c-1, hsa-mir-30c-2, hsa-mir-30d, hsa-mir-30e, hsa-mir-31, hsa-mir-3130-1,
hsa-mir-3130-2, hsa-mir-3148, hsa-mir-3151, hsa-mir-3163, hsa-mir-3179-1, hsa-mir-3179-2, hsa-mir-3179-3, hsa-mir-3186, hsa-mir-3196, hsa-mir-320a, hsa-mir-320b-1, hsa-mir-320b-2, hsa-mir-320c-1, hsa-mir-320c-2, hsa-mir-320d-1, hsa-mir-320d-2, hsa-mir-320e, hsa-mir-323a, hsa-mir-323b, hsa-mir-324, hsa-mir-325, hsa-mir-329-1, hsa-mir-329-2, hsa-mir-335, hsa-mir-337,
hsa-mir-338, hsa-mir-33a, hsa-mir-33b, hsa-mir-340, hsa-mir-342, hsa-mir-345, hsa-mir-34a, hsa-mir-34b, hsa-mir-361, hsa-mir-363, hsa-mir-365a, hsa-mir-365b, hsa-mir-369, hsa-mir-370, hsa-mir-371a, hsa-mir-372, hsa-mir-374a, hsa-mir-374b, hsa-mir-375, hsa-mir-376a-1, hsa-mir-376a-2, hsa-mir-376b, hsa-mir-376c, hsa-mir-377, hsa-mir-378a,
hsa-mir-378b, hsa-mir-378c, hsa-mir-378d-1, hsa-mir-378d-2, hsa-mir-378e, hsa-mir-378f, hsa-mir-378g, hsa-mir-378h, hsa-mir-378i, hsa-mir-379, hsa-mir-381, hsa-mir-382, hsa-mir-383, hsa-mir-384, hsa-mir-3940, hsa-mir-409, hsa-mir-410, hsa-mir-411, hsa-mir-421, hsa-mir-422a, hsa-mir-424, hsa-mir-425, hsa-mir-4257, hsa-mir-429, hsa-mir-4306,
hsa-mir-431, hsa-mir-432, hsa-mir-448, hsa-mir-449a, hsa-mir-449b, hsa-mir-449c, hsa-mir-450a-1, hsa-mir-450a-2, hsa-mir-450b, hsa-mir-451a, hsa-mir-451b, hsa-mir-452, hsa-mir-454, hsa-mir-455, hsa-mir-483, hsa-mir-484, hsa-mir-487a, hsa-mir-487b, hsa-mir-488, hsa-mir-489, hsa-mir-491, hsa-mir-492, hsa-mir-493, hsa-mir-494, hsa-mir-495,
hsa-mir-497, hsa-mir-499a, hsa-mir-499b, hsa-mir-500a, hsa-mir-500b, hsa-mir-501, hsa-mir-502, hsa-mir-504, hsa-mir-506, hsa-mir-507, hsa-mir-508, hsa-mir-509-1, hsa-mir-509-2, hsa-mir-509-3, hsa-mir-510, hsa-mir-512-1, hsa-mir-512-2, hsa-mir-513a-1, hsa-mir-513a-2, hsa-mir-513b, hsa-mir-513c, hsa-mir-514a-1, hsa-mir-514a-2, hsa-mir-514a-3, hsa-mir-515-1,
hsa-mir-515-2, hsa-mir-516a-1, hsa-mir-516a-2, hsa-mir-516b-1, hsa-mir-516b-2, hsa-mir-517a, hsa-mir-517c, hsa-mir-518a-1, hsa-mir-518a-2, hsa-mir-518b, hsa-mir-518e, hsa-mir-518f, hsa-mir-519a-1, hsa-mir-519a-2, hsa-mir-519b, hsa-mir-519c, hsa-mir-519d, hsa-mir-519e, hsa-mir-520a, hsa-mir-520b, hsa-mir-520c, hsa-mir-520e, hsa-mir-520f, hsa-mir-520g, hsa-mir-520h,
hsa-mir-521-1, hsa-mir-521-2, hsa-mir-522, hsa-mir-523, hsa-mir-524, hsa-mir-525, hsa-mir-526a-1, hsa-mir-526a-2, hsa-mir-526b, hsa-mir-527, hsa-mir-539, hsa-mir-542, hsa-mir-544a, hsa-mir-544b, hsa-mir-548a-1, hsa-mir-548a-2, hsa-mir-548a-3, hsa-mir-548b, hsa-mir-548c, hsa-mir-548d-1, hsa-mir-548d-2, hsa-mir-550a-1, hsa-mir-550a-2, hsa-mir-550a-3, hsa-mir-550b-1,
hsa-mir-550b-2, hsa-mir-551a, hsa-mir-552, hsa-mir-561, hsa-mir-564, hsa-mir-567, hsa-mir-569, hsa-mir-570, hsa-mir-572, hsa-mir-575, hsa-mir-577, hsa-mir-583, hsa-mir-584, hsa-mir-590, hsa-mir-591, hsa-mir-592, hsa-mir-593, hsa-mir-596, hsa-mir-598, hsa-mir-599, hsa-mir-601, hsa-mir-602, hsa-mir-603, hsa-mir-605, hsa-mir-608,
hsa-mir-610, hsa-mir-612, hsa-mir-615, hsa-mir-616, hsa-mir-617, hsa-mir-622, hsa-mir-624, hsa-mir-625, hsa-mir-628, hsa-mir-629, hsa-mir-630, hsa-mir-632, hsa-mir-633, hsa-mir-636, hsa-mir-642a, hsa-mir-642b, hsa-mir-646, hsa-mir-647, hsa-mir-648, hsa-mir-650, hsa-mir-652, hsa-mir-655, hsa-mir-657, hsa-mir-658, hsa-mir-659,
hsa-mir-660, hsa-mir-661, hsa-mir-663a, hsa-mir-663b, hsa-mir-671, hsa-mir-7-1, hsa-mir-7-2, hsa-mir-7-3, hsa-mir-711, hsa-mir-718, hsa-mir-744, hsa-mir-758, hsa-mir-760, hsa-mir-765, hsa-mir-766, hsa-mir-767, hsa-mir-873, hsa-mir-874, hsa-mir-9-1, hsa-mir-9-2, hsa-mir-9-3, hsa-mir-922, hsa-mir-92a-1, hsa-mir-92a-2, hsa-mir-933,
hsa-mir-938, hsa-mir-941-1, hsa-mir-941-3, hsa-mir-941-4, hsa-mir-942, hsa-mir-944, hsa-mir-95, hsa-mir-96, hsa-mir-98, hsa-mir-99a, hsa-mir-99b
